# regulation of endosome organization

Organism: Gallus gallus
Source: Gene Ontology annotations
Aspect: biological process
Evidence codes: IEA electronic annotation; ISS sequence or structural similarity

Any process that modulates the frequency, rate or extent of endosome organization.

Genes annotated directly (1):
- TOM1 (target of myb1 membrane trafficking protein): involved in, ISS; IEA

Further genes annotated to more specific terms (4):
PARK2, PLD3, PLD4, SYNJ1

Identifier: GO:1904978
Synonyms: regulation of endosome organisation
Parent terms: is a regulation of organelle organization
Regulates: regulates endosome organization
Child terms with annotated genes: negative regulation of endosome organization (1); positive regulation of endosome organization (3); regulation of intralumenal vesicle formation (3)
